Set: GOBP_GLUTAMATE_SECRETION_NEUROTRANSMISSION
Species: Homo sapiens
Database: MSigDB 2026.2.Hs, GO biological process
Description: glutamate secretion, neurotransmission
Exact source: GO:0061535

Members (5):
KMO, STXBP1, SLC38A2, DTNBP1, RAB3GAP1
